GOLGA2 (Homo sapiens): relations recorded in curated interaction databases

GOLGA2 interacts with AATK (IntAct/BioGRID) [PMID 35384245]; ABHD17A (IntAct/BioGRID) [PMID 21516116]; ABLIM1 (IntAct/BioGRID/HPRD) [PMID 16189514]; ACHE (IntAct) [PMID 22805525]; ACTBL2 (IntAct/BioGRID) [PMID 29568061]; ADAP1 (IntAct/BioGRID) [PMID 25416956]; AFF4 (IntAct/BioGRID) [PMID 25416956]; AGPS (BioGRID) [PMID 34079125]; AIRIM (IntAct/BioGRID) [PMID 25416956]; AKAP9 (IntAct/BioGRID) [PMID 19242490, 34079125]; ALCAM (BioGRID) [PMID 33961781]; ALKBH2 (IntAct/BioGRID) [PMID 32296183]; ALKBH3 (IntAct/BioGRID) [PMID 25416956, 29892012, 31515488]; AMOTL2 (IntAct/BioGRID) [PMID 25416956]; ANKHD1 (BioGRID) [PMID 32296183]; ANKRD11 (IntAct/BioGRID) [PMID 24722188, 32296183, 34079125]; ANKRD36 (BioGRID) [PMID 32296183]; ANKRD36BP1 (IntAct/BioGRID) [PMID 25416956]; ANKS1A (BioGRID) [PMID 32296183]; APC (IntAct/BioGRID) [PMID 20936779]; API5 (BioGRID) [PMID 27684187]; AQP1 (IntAct/BioGRID) [PMID 32296183]; AQP9 (BioGRID) [PMID 33961781]; ARFIP2 (IntAct/BioGRID) [PMID 32296183]; ARHGAP18 (BioGRID) [PMID 35271311].
GOLGA2 interacts with ARHGAP32 (IntAct/BioGRID) [PMID 30021884]; ARHGAP45 (IntAct/BioGRID) [PMID 32296183]; ARHGEF6 (IntAct/BioGRID) [PMID 32296183]; ARID3A (IntAct/BioGRID) [PMID 29568061]; ARID3B (IntAct/BioGRID) [PMID 29568061]; ARID4B (IntAct/BioGRID) [PMID 29568061]; ARID5A (IntAct/BioGRID) [PMID 25416956]; ARL16 (IntAct/BioGRID) [PMID 25416956, 31515488, 32296183]; ARL4A (IntAct/BioGRID) [PMID 25416956, 32296183]; ARNT2 (IntAct/BioGRID) [PMID 24722188]; ARPC3 (IntAct/BioGRID) [PMID 25416956, 32296183]; ASAP3 (IntAct/BioGRID) [PMID 28514442, 33961781]; ATG16L1 (BioGRID) [PMID 30196744]; ATG9A (IntAct) [PMID 21169990]; ATOSA (IntAct/BioGRID) [PMID 25416956]; ATOSB (IntAct/BioGRID) [PMID 32296183]; ATP5F1C (IntAct/BioGRID) [PMID 29568061]; ATP5PO (IntAct/BioGRID) [PMID 32296183]; ATP6V1C2 (IntAct/BioGRID) [PMID 21516116, 25416956, 32296183]; ATP6V1D (BioGRID) [PMID 25416956]; ATP6V1G1 (IntAct/BioGRID) [PMID 25416956]; ATXN7 (IntAct/BioGRID) [PMID 21078624]; AXIN1 (IntAct/BioGRID) [PMID 26871637]; B3GAT1 (BioGRID) [PMID 34079125]; BAHD1 (IntAct/BioGRID) [PMID 25416956].
GOLGA2 interacts with BARD1 (IntAct/BioGRID) [PMID 25416956, 32296183]; BAZ2B (IntAct/BioGRID) [PMID 32296183, 34079125]; BCAS2 (IntAct/BioGRID) [PMID 25416956, 27107012, 31515488, 32296183]; BCL11A (BioGRID) [PMID 34079125]; BCL6 (IntAct/BioGRID) [PMID 27107012, 32296183]; BCL6B (IntAct/BioGRID) [PMID 25416956]; BCOR (IntAct/BioGRID) [PMID 29568061, 34079125]; BET1 (IntAct/BioGRID) [PMID 29568061]; BICRA (BioGRID) [PMID 34079125]; BSG (BioGRID) [PMID 34709727]; BTN3A1 (BioGRID) [PMID 33961781]; BYSL (IntAct/BioGRID) [PMID 25416956, 32296183]; C12orf50 (IntAct/BioGRID) [PMID 25416956, 31515488, 32296183]; C19orf44 (IntAct/BioGRID) [PMID 32296183]; C1orf35 (IntAct/BioGRID) [PMID 21516116, 25416956]; C2CD6 (IntAct/BioGRID) [PMID 25416956, 32296183]; CAB39 (IntAct/BioGRID) [PMID 32296183]; CAPN7 (IntAct/BioGRID) [PMID 32296183]; CASS4 (IntAct) [PMID 32296183]; CASZ1 (BioGRID) [PMID 34079125]; CAV1 (BioGRID) [PMID 34079125]; CBX8 (IntAct/BioGRID) [PMID 25416956, 32296183]; CBY2 (IntAct/BioGRID) [PMID 27107012]; CCAR1 (IntAct/BioGRID) [PMID 25416956, 32296183]; CCDC120 (IntAct/BioGRID) [PMID 32296183].
GOLGA2 interacts with CCDC13 (IntAct/BioGRID) [PMID 32296183]; CCDC146 (IntAct/BioGRID) [PMID 25416956]; CCDC150 (IntAct/BioGRID) [PMID 25416956, 32296183]; CCDC17 (IntAct/BioGRID) [PMID 25416956]; CCDC185 (IntAct/BioGRID) [PMID 32296183]; CCDC187 (BioGRID) [PMID 32296183]; CCDC198 (IntAct/BioGRID) [PMID 25416956, 32296183]; CCDC6 (BioGRID) [PMID 33961781]; CCDC70 (IntAct/BioGRID) [PMID 25416956]; CCDC87 (IntAct/BioGRID) [PMID 25416956, 32296183]; CCDC92 (IntAct/BioGRID) [PMID 27107012]; CCHCR1 (IntAct/BioGRID) [PMID 25416956, 27107012, 29892012, 32296183]; CCNC (IntAct/BioGRID) [PMID 25416956]; CCNH (IntAct/BioGRID) [PMID 21516116, 21988832, 25416956, 31515488, 32296183]; CDC20B (IntAct/BioGRID) [PMID 25416956, 32296183]; CDC37 (IntAct/BioGRID) [PMID 32296183]; CDC5L (IntAct/BioGRID) [PMID 25416956, 32296183]; CDC7 (IntAct/BioGRID) [PMID 32296183]; CDC73 (IntAct/BioGRID) [PMID 25416956, 25910212, 31515488, 32296183]; CDCA7L (IntAct/BioGRID) [PMID 32296183]; CDH1 (BioGRID) [PMID 25468996]; CDK1 (BioGRID/HPRD) [PMID 9753325, 10769027]; CDK18 (IntAct/BioGRID) [PMID 25416956, 32296183]; CDK2 (IntAct/BioGRID) [PMID 23455922, 23602568, 25852190, 26186194, 33961781]; CDKL3 (IntAct/BioGRID) [PMID 25416956].
GOLGA2 interacts with CDKL5 (IntAct) [PMID 32296183]; CDKN1A (IntAct/BioGRID) [PMID 32296183]; CENPP (IntAct/BioGRID) [PMID 25416956]; CEP55 (IntAct/BioGRID) [PMID 27107012]; CEP57L1 (IntAct/BioGRID) [PMID 25416956, 32296183]; CEP95 (IntAct/BioGRID) [PMID 32296183]; CFTR (IntAct) [PMID 36012204]; CHCHD2 (IntAct/BioGRID) [PMID 25416956, 32296183]; CHCHD3 (IntAct/BioGRID) [PMID 25416956]; CHUK (BioGRID) [PMID 36736316]; CIAO1 (BioGRID) [PMID 37689310]; CIAO2A (BioGRID) [PMID 33961781]; CIC (IntAct/BioGRID) [PMID 29568061, 32296183, 34079125]; CINP (IntAct/BioGRID) [PMID 25416956, 32296183]; CKB (BioGRID) [PMID 17036164]; CLIP3 (IntAct/BioGRID) [PMID 32296183]; COG1 (IntAct/BioGRID) [PMID 29568061, 34079125]; COG6 (IntAct/BioGRID) [PMID 27107012]; CORO1A (IntAct/BioGRID) [PMID 25416956]; COX5B (IntAct/BioGRID) [PMID 32296183]; CRACR2A (IntAct/BioGRID) [PMID 32296183]; CRMP1 (IntAct/BioGRID) [PMID 24722188]; CSPP1 (IntAct/BioGRID) [PMID 25416956]; CSTF2T (IntAct/BioGRID) [PMID 21516116]; CSTPP1 (IntAct/BioGRID) [PMID 29568061, 34079125].
GOLGA2 interacts with CTLA4 (BioGRID) [PMID 33961781]; CTTNBP2NL (BioGRID) [PMID 34079125]; CTXN1 (BioGRID) [PMID 33961781]; CUL5 (IntAct/BioGRID) [PMID 21516116, 25416956]; CWF19L2 (IntAct/BioGRID) [PMID 32296183]; CYB5R2 (IntAct/BioGRID) [PMID 25416956, 32296183]; DAXX (IntAct/BioGRID) [PMID 25416956, 27107012, 32296183]; DCLRE1C (BioGRID) [PMID 26186194]; DCTN4 (IntAct/BioGRID) [PMID 21516116, 25416956, 26871637]; DCX (IntAct/BioGRID) [PMID 21516116, 25416956, 32296183]; DDX20 (BioGRID) [PMID 29395067]; DDX52 (IntAct/BioGRID) [PMID 29568061]; DDX54 (IntAct/BioGRID) [PMID 29568061]; DDX6 (IntAct/BioGRID) [PMID 25416956, 32296183]; DEUP1 (IntAct/BioGRID) [PMID 25416956]; DGCR6 (BioGRID) [PMID 24722188]; DISC1 (BIND/IntAct) [PMID 14623284, 31413325]; DKK3 (IntAct/BioGRID) [PMID 28514442, 33961781]; DLG4 (IntAct/BioGRID) [PMID 21653829]; DLGAP3 (IntAct/BioGRID) [PMID 32296183]; DLGAP5 (IntAct/BioGRID) [PMID 25416956, 31515488]; DLK1 (BioGRID) [PMID 26186194]; DLX6-AS1 (BioGRID) [PMID 25416956]; DMTN (IntAct/BioGRID) [PMID 25416956]; DNM2 (IntAct/BioGRID) [PMID 27107012].
GOLGA2 interacts with DOT1L (BioGRID) [PMID 34079125]; DTX2 (IntAct/BioGRID) [PMID 25416956]; DVL2 (IntAct/BioGRID) [PMID 27107012]; DYRK1A (BioGRID) [PMID 30979931]; EAF2 (IntAct/BioGRID) [PMID 27107012]; EBAG9 (BioGRID) [PMID 34079125]; ECH1 (IntAct/BioGRID) [PMID 29568061]; EDEM1 (BioGRID) [PMID 32423001]; EEF1AKMT3 (BioGRID) [PMID 33961781]; EFCAB6 (IntAct/BioGRID) [PMID 32296183]; EFHC1 (IntAct/BioGRID) [PMID 25910212]; EFTUD2 (BioGRID) [PMID 28515276]; EGR2 (BioGRID) [PMID 26871637]; EIF3G (IntAct/BioGRID) [PMID 25416956]; EIF4A2 (BioGRID) [PMID 21516116]; EMD (BioGRID) [PMID 34079125]; EMILIN1 (BioGRID) [PMID 33961781]; ENKD1 (IntAct/BioGRID) [PMID 32296183]; ENPP7 (IntAct/BioGRID) [PMID 32296183]; EP300 (BioGRID) [PMID 21988832]; ERCC3 (IntAct/BioGRID) [PMID 21516116]; ERGIC2 (BioGRID) [PMID 34079125]; ESCO2 (IntAct/BioGRID) [PMID 32296183]; ESR1 (IntAct/BioGRID) [PMID 21182205]; ESR2 (BioGRID) [PMID 29509190].
GOLGA2 interacts with EXOC8 (IntAct/BioGRID) [PMID 32296183]; EXOSC5 (IntAct/BioGRID) [PMID 25416956]; FAM110A (IntAct/BioGRID) [PMID 25416956, 32296183]; FAM124B (IntAct/BioGRID) [PMID 25416956, 32296183]; FAM161A (IntAct/BioGRID) [PMID 27107012, 32296183]; FAM161B (IntAct/BioGRID) [PMID 32296183]; FAM184A (IntAct/BioGRID) [PMID 25416956]; FAM193B (IntAct/BioGRID) [PMID 25416956]; FAM50B (IntAct/BioGRID) [PMID 25416956, 32296183]; FAM90A1 (IntAct/BioGRID) [PMID 25416956, 27107012, 32296183]; FANCG (IntAct/BioGRID) [PMID 27107012]; FBF1 (IntAct/BioGRID) [PMID 25416956]; FBXL18 (IntAct/BioGRID) [PMID 25416956]; FBXO28 (IntAct/BioGRID) [PMID 21516116, 25416956, 32296183]; FBXW7 (BioGRID) [PMID 33658012]; FIP1L1 (IntAct/BioGRID) [PMID 25416956]; FNDC11 (IntAct/BioGRID) [PMID 25416956]; FNDC3A (BioGRID) [PMID 32963011]; FOXC2 (IntAct/BioGRID) [PMID 32296183]; FOXK1 (BioGRID) [PMID 34079125]; FTL (BioGRID) [PMID 33961781]; FURIN (BioGRID) [PMID 34709727]; FXR1 (IntAct/BioGRID) [PMID 21653829]; FXR2 (IntAct/BioGRID) [PMID 21653829]; FZD1 (IntAct/BioGRID) [PMID 26496610].
GOLGA2 interacts with GADD45GIP1 (IntAct/BioGRID) [PMID 32296183]; GAMT (BioGRID) [PMID 33961781]; GAS2L2 (IntAct/BioGRID) [PMID 32296183]; GAS8 (IntAct/BioGRID) [PMID 32296183]; GATA1 (IntAct/BioGRID) [PMID 27107012]; GATA2 (IntAct/BioGRID) [PMID 25416956, 31515488]; GATAD2A (IntAct) [PMID 32296183]; GATAD2B (IntAct/BioGRID) [PMID 25416956]; GBF1 (BioGRID) [PMID 31519766]; GCC1 (IntAct/BioGRID) [PMID 25416956, 32296183]; GEM (IntAct/BioGRID) [PMID 25416956, 32296183]; GFAP (IntAct/BioGRID) [PMID 25416956, 25910212, 32296183]; GGA2 (IntAct/BioGRID) [PMID 27107012]; GGN (IntAct/BioGRID) [PMID 32296183]; GJA1 (BioGRID) [PMID 34079125]; GJD3 (BioGRID) [PMID 34079125]; GLYCTK (IntAct/BioGRID) [PMID 25416956, 32296183]; GMCL1 (IntAct/BioGRID) [PMID 27107012]; GNG5 (IntAct/BioGRID) [PMID 25416956]; GNL3L (IntAct/BioGRID) [PMID 32296183]; GOLGA3 (IntAct/BioGRID) [PMID 29568061, 34079125]; GOLGA5 (IntAct/BioGRID) [PMID 29568061, 34079125]; GOLGB1 (BioGRID) [PMID 34079125]; GOLT1B (IntAct/BioGRID) [PMID 26496610]; GORASP1 (IntAct/BioGRID/HPRD) [PMID 9628863, 10487747, 11285137, 11739401, 11739402, 11781572 and 3 more].
GOLGA2 interacts with GORASP2 (IntAct/BioGRID/HPRD) [PMID 10487747, 11739401, 11739402, 21900206, 25416956, 28514442 and 5 more]; GPANK1 (IntAct/BioGRID) [PMID 25416956, 31515488]; GPKOW (IntAct/BioGRID) [PMID 25416956, 31515488, 32296183]; GPS2 (IntAct/BioGRID/HPRD) [PMID 16169070]; GRAP2 (IntAct/BioGRID) [PMID 27107012]; GRB14 (BIND/IntAct/BioGRID) [PMID 14623284, 32296183]; GRPEL1 (IntAct/BioGRID) [PMID 29568061]; GSE1 (IntAct/BioGRID) [PMID 25416956, 29568061, 29892012, 32296183, 34079125]; GTPBP10 (IntAct/BioGRID) [PMID 25416956]; GTSE1 (IntAct/BioGRID) [PMID 26496610]; GZMA (BioGRID) [PMID 19059912]; GZMK (BioGRID) [PMID 19059912]; H2BC17 (BioGRID) [PMID 34079125]; H2BC9 (IntAct/BioGRID) [PMID 30021884]; HAGH (IntAct/BioGRID) [PMID 29568061]; HARS2 (BioGRID) [PMID 33961781]; HAUS1 (IntAct/BioGRID) [PMID 25416956]; HBD (BioGRID) [PMID 35271311]; HDAC3 (IntAct/BioGRID) [PMID 29568061]; HDAC4 (IntAct/BioGRID) [PMID 25416956, 32296183]; HDLBP (BioGRID) [PMID 36244648]; HGS (IntAct/BioGRID) [PMID 26871637]; HIVEP1 (BioGRID) [PMID 34079125]; HNF4A (BIND) [PMID 14988562]; HOXB5 (IntAct/BioGRID) [PMID 32296183].
GOLGA2 interacts with HOXB9 (IntAct/BioGRID) [PMID 25416956]; HSCB (IntAct/BioGRID) [PMID 28380382]; HSD3B7 (BioGRID) [PMID 34079125]; HTRA1 (HPRD) [PMID 15101818]; HTT (IntAct) [PMID 32814053]; HYCC2 (IntAct/BioGRID) [PMID 21516116, 25416956]; HYLS1 (IntAct/BioGRID) [PMID 25416956]; HYOU1 (IntAct/BioGRID) [PMID 29568061]; ICE1 (BioGRID) [PMID 34079125]; IDH2 (BioGRID) [PMID 33961781]; IFT20 (IntAct/BioGRID) [PMID 25416956]; IFT27 (IntAct/BioGRID) [PMID 25416956]; IGFN1 (IntAct/BioGRID) [PMID 32296183]; IHO1 (IntAct/BioGRID) [PMID 27107012]; IKZF3 (IntAct/BioGRID) [PMID 27107012]; IL16 (IntAct/BioGRID) [PMID 32296183]; IL4R (IntAct/BioGRID) [PMID 28514442, 33961781]; INPP5J (IntAct/BioGRID) [PMID 25416956, 32296183]; IPO8 (BioGRID) [PMID 34079125]; IQCE (IntAct/BioGRID) [PMID 24722188]; IQUB (IntAct/BioGRID) [PMID 32296183]; ISCU (IntAct/BioGRID) [PMID 25416956]; ITGB5 (IntAct/BioGRID) [PMID 32296183]; ITPKB (IntAct/BioGRID) [PMID 21516116, 25416956]; ITSN2 (BioGRID) [PMID 22558309].
GOLGA2 interacts with JMJD1C (IntAct/BioGRID) [PMID 29568061]; JUN (IntAct) [PMID 25609649]; KANK2 (IntAct/BioGRID) [PMID 21516116, 25416956, 32296183]; KANSL1 (IntAct/BioGRID) [PMID 21516116, 25416956]; KAT5 (IntAct/BioGRID) [PMID 25416956]; KCMF1 (IntAct/BioGRID) [PMID 29568061, 33961781]; KCNE3 (BioGRID) [PMID 33961781]; KDM1A (IntAct/BioGRID) [PMID 25416956, 32296183]; KDM2B (IntAct/BioGRID) [PMID 29568061, 34079125]; KDM6A (IntAct/BioGRID) [PMID 29568061]; KIAA1217 (IntAct/BioGRID) [PMID 25416956, 32296183]; KIF14 (BioGRID) [PMID 31586073]; KIFC3 (IntAct/BioGRID) [PMID 25416956, 32296183]; KMT2D (IntAct/BioGRID) [PMID 29568061, 34079125]; KRT1 (IntAct/BioGRID) [PMID 25910212, 32296183]; KRT18 (IntAct/BioGRID) [PMID 25416956, 25910212, 31515488]; KRT6A (IntAct/BioGRID) [PMID 25416956, 25910212, 26871637, 31515488]; KRT6B (IntAct/BioGRID) [PMID 25416956]; KRT6C (IntAct/BioGRID) [PMID 25416956]; KRT75 (IntAct/BioGRID) [PMID 32296183]; L3MBTL2 (IntAct/BioGRID) [PMID 32296183]; LASP1 (IntAct/BioGRID) [PMID 25416956]; LATS1 (IntAct/BioGRID) [PMID 25416956]; LCK (BioGRID) [PMID 34079125]; LCOR (IntAct/BioGRID) [PMID 25416956].
GOLGA2 interacts with LCP2 (IntAct/BioGRID) [PMID 25416956, 32296183]; LENG1 (IntAct/BioGRID) [PMID 25416956, 27107012, 32296183]; LGALS3 (IntAct/BioGRID) [PMID 25416956]; LGALS9 (BioGRID) [PMID 31995728]; LHX4 (BioGRID) [PMID 26871637]; LIMS2 (IntAct/BioGRID) [PMID 25416956]; LIN7A (IntAct/BioGRID) [PMID 25416956]; LINGO1 (IntAct/BioGRID) [PMID 25416956]; LMAN1 (BioGRID) [PMID 34079125]; LMNB2 (IntAct/BioGRID) [PMID 32296183]; LMO1 (IntAct/BioGRID) [PMID 25416956, 32296183]; LMO2 (IntAct/BioGRID) [PMID 25416956]; LMO3 (IntAct/BioGRID) [PMID 27107012, 32296183]; LMO4 (IntAct/BioGRID) [PMID 25416956, 32296183]; LONRF1 (IntAct/BioGRID) [PMID 28514442, 33961781]; LRRC49 (IntAct/BioGRID) [PMID 29568061]; LRRK2 (IntAct/BioGRID) [PMID 24510904, 31046837]; LYPLA1 (IntAct/BioGRID) [PMID 25416956, 32296183]; LYSMD1 (IntAct/BioGRID) [PMID 25416956]; LZTR1 (BioGRID) [PMID 30481304]; MAB21L2 (IntAct/BioGRID) [PMID 25416956]; MAGEB10 (IntAct/BioGRID) [PMID 28514442, 33961781]; MAGOH (IntAct/BioGRID) [PMID 25416956, 32296183]; MAGOHB (IntAct/BioGRID) [PMID 25416956, 32296183]; MAP2K3 (BioGRID) [PMID 27684187].
GOLGA2 interacts with MAPRE3 (BioGRID) [PMID 34079125]; MBD3 (IntAct/BioGRID) [PMID 25416956, 32296183]; MBNL1 (BioGRID) [PMID 33961781]; MCM10 (IntAct/BioGRID) [PMID 25416956]; MCM3AP (BioGRID) [PMID 34079125]; MCM7 (IntAct/BioGRID) [PMID 25416956, 27107012]; MCRS1 (IntAct/BioGRID) [PMID 32296183]; MEN1 (BioGRID) [PMID 35850772]; MFAP1 (IntAct/BioGRID) [PMID 25416956, 32296183]; MID2 (IntAct/BioGRID) [PMID 25416956]; MIF (BioGRID) [PMID 35271311]; MISP (IntAct/BioGRID) [PMID 32296183]; MLLT6 (BioGRID) [PMID 34079125]; MNAT1 (IntAct/BioGRID) [PMID 26871637]; MOB4 (IntAct/BioGRID) [PMID 29568061]; MON2 (BioGRID) [PMID 34079125]; MORF4L1 (IntAct/BioGRID) [PMID 25416956, 32296183]; MORF4L2 (IntAct/BioGRID) [PMID 25416956]; MORN3 (IntAct/BioGRID) [PMID 25416956, 27107012, 32296183]; MOS (IntAct/BioGRID) [PMID 25416956, 32296183]; MPDZ (BioGRID) [PMID 33961781]; MSRB3 (IntAct/BioGRID) [PMID 25416956, 32296183]; MTA1 (IntAct/BioGRID) [PMID 29568061]; MTFR2 (IntAct/BioGRID) [PMID 25416956]; MTMR3 (IntAct) [PMID 26787466].
GOLGA2 interacts with MVB12A (BioGRID) [PMID 35271311]; MVP (BioGRID) [PMID 24722188]; MYEF2 (IntAct/BioGRID) [PMID 25416956, 32296183]; MYH10 (IntAct/BioGRID) [PMID 29568061]; MYH13 (IntAct/BioGRID) [PMID 26496610]; MYH14 (IntAct/BioGRID) [PMID 29568061]; MYL12A (IntAct/BioGRID) [PMID 29568061]; MYO1B (IntAct/BioGRID) [PMID 29568061]; MYO1C (IntAct/BioGRID) [PMID 29568061]; MYO1D (IntAct/BioGRID) [PMID 29568061]; MYOM3 (IntAct) [PMID 32296183]; NAP1L4 (BioGRID) [PMID 34079125]; NCF2 (IntAct/BioGRID) [PMID 25416956, 25910212, 26871637]; NCOA2 (BioGRID) [PMID 34079125]; NCOA6 (BioGRID) [PMID 34079125]; NCOR1 (IntAct/BioGRID) [PMID 29568061, 34079125]; NCOR2 (IntAct/BioGRID) [PMID 29568061, 34079125]; NCSTN (IntAct) [PMID 18201567]; NDC80 (IntAct/BioGRID) [PMID 32296183]; NDE1 (BioGRID) [PMID 24722188]; NDEL1 (IntAct/BioGRID) [PMID 25416956]; NDN (IntAct/BioGRID) [PMID 24722188, 26871637]; NDRG1 (BioGRID) [PMID 33961781]; NDUFA5 (IntAct/BioGRID) [PMID 27107012]; NEBL (IntAct/BioGRID) [PMID 25416956, 31515488].
GOLGA2 interacts with NECAB2 (IntAct/BioGRID) [PMID 27107012]; NEFL (IntAct/BioGRID) [PMID 26871637]; NEFM (IntAct/BioGRID) [PMID 28514442, 33961781]; NES (IntAct/BioGRID) [PMID 26496610]; NFIA (BioGRID) [PMID 34079125]; NME7 (IntAct/BioGRID) [PMID 25416956, 32296183]; NOS3 (IntAct/BioGRID) [PMID 25416956, 32296183]; NOTCH1 (IntAct/BioGRID) [PMID 27229929]; NPM1 (BioGRID) [PMID 23402259]; NRIP1 (IntAct) [PMID 32296183]; NSFL1C (BioGRID) [PMID 34079125]; NSMF (IntAct/BioGRID) [PMID 32296183]; NTAQ1 (IntAct/BioGRID) [PMID 25416956, 27107012, 32296183]; NTRK1 (BioGRID) [PMID 25921289]; NUDT21 (IntAct/BioGRID) [PMID 25416956]; NUP155 (BioGRID) [PMID 34079125]; NUP62 (BioGRID) [PMID 33961781]; NXT2 (IntAct/BioGRID) [PMID 25416956, 32296183]; OAS1 (IntAct/BioGRID) [PMID 32296183]; OCRL (IntAct) [PMID 25107275]; ODAD4 (IntAct/BioGRID) [PMID 25416956]; OR1M1 (BioGRID) [PMID 33961781]; ORC1 (IntAct/BioGRID) [PMID 25416956]; PACRGL (IntAct/BioGRID) [PMID 32296183]; PALS1 (IntAct) [PMID 28514442].
GOLGA2 interacts with PARD6B (IntAct/BioGRID) [PMID 25416956]; PATL1 (IntAct/BioGRID) [PMID 25416956, 32296183]; PAXIP1 (IntAct/BioGRID) [PMID 29568061]; PCBP1 (BioGRID) [PMID 27684187]; PCM1 (IntAct/BioGRID) [PMID 27107012, 29568061]; PCNA (IntAct) [PMID 26030842]; PDCD6 (IntAct) [PMID 17196169]; PDGFRB (IntAct/BioGRID) [PMID 35384245]; PDHA1 (IntAct/BioGRID) [PMID 29128334]; PDXDC1 (BioGRID) [PMID 34079125]; PEX19 (BioGRID) [PMID 33961781]; PFN1 (BioGRID) [PMID 34079125]; PHLPP1 (BioGRID) [PMID 33397691]; PIAS2 (IntAct/BioGRID) [PMID 25416956]; PIBF1 (BioGRID) [PMID 32296183]; PID1 (IntAct/BioGRID) [PMID 25416956]; PIGH (BioGRID) [PMID 33961781]; PIK3R2 (IntAct/BioGRID) [PMID 25416956]; PIMREG (IntAct/BioGRID) [PMID 26871637]; PIN1 (IntAct/BioGRID) [PMID 25416956, 32296183]; PINK1 (BioGRID) [PMID 33961781]; PITX1 (IntAct/BioGRID) [PMID 25910212]; PKD2 (BioGRID) [PMID 11901144]; PKN1 (IntAct/BioGRID) [PMID 25416956, 32296183]; PKN3 (IntAct/BioGRID) [PMID 32296183].
GOLGA2 interacts with PKP1 (IntAct/BioGRID) [PMID 32296183]; PKP2 (IntAct/BioGRID) [PMID 32296183]; PKP4 (IntAct/BioGRID) [PMID 25416956, 32296183]; PLAAT5 (IntAct/BioGRID) [PMID 25416956, 32296183]; PLEKHA2 (IntAct/BioGRID) [PMID 32296183]; PLK1 (BioGRID) [PMID 15678101]; POLDIP3 (IntAct/BioGRID) [PMID 25416956, 31515488]; POLR1D (BioGRID) [PMID 35271311]; POLR3C (IntAct/BioGRID) [PMID 32296183]; POM121 (IntAct/BioGRID/HPRD) [PMID 16189514, 32296183]; POM121C (BioGRID/HPRD) [PMID 16189514, 32296183]; POU4F3 (IntAct/BioGRID) [PMID 32296183]; PPIE (BioGRID) [PMID 27684187]; PPP1R16B (IntAct/BioGRID) [PMID 25416956, 27107012, 31515488]; PPP1R18 (IntAct/BioGRID) [PMID 25416956, 32296183]; PPP1R26 (IntAct) [PMID 32296183]; PPP2CA (HPRD) [PMID 10769027]; PQBP1 (IntAct/BioGRID) [PMID 25416956, 26871637]; PRAM1 (IntAct/BioGRID) [PMID 32296183]; PRKAA1 (IntAct/BioGRID) [PMID 25416956]; PRKAA2 (IntAct/BioGRID) [PMID 32296183]; PRKAB2 (IntAct/BioGRID) [PMID 24722188, 25416956, 27107012, 31515488, 32296183]; PRPF18 (IntAct/BioGRID) [PMID 32296183]; PRPF3 (IntAct/BioGRID) [PMID 32296183]; PRPF31 (IntAct/BioGRID) [PMID 25416956, 25910212, 27107012, 32296183].
GOLGA2 interacts with PRPH (BioGRID) [PMID 34079125]; PRPS2 (BioGRID) [PMID 33961781]; PRR12 (BioGRID) [PMID 34079125]; PSMA1 (IntAct/BioGRID) [PMID 25416956, 32296183]; PSMA4 (IntAct/BioGRID) [PMID 25416956]; PSMD1 (BioGRID) [PMID 34079125]; PSMD4 (IntAct/BioGRID) [PMID 29568061, 34079125]; PTBP2 (IntAct/BioGRID) [PMID 21516116]; PTK2 (BioGRID) [PMID 36736316]; PTPN11 (IntAct/BioGRID) [PMID 27229929]; PTPN21 (IntAct/BioGRID) [PMID 32296183]; RAB11A (BioGRID) [PMID 34079125]; RAB1A (IntAct/BioGRID/HPRD) [PMID 11285137, 11718716, 11739401, 12788069, 22228731, 35271311]; RAB1B (IntAct/BioGRID/HPRD) [PMID 11306556, 15796781, 35271311]; RAB29 (BioGRID) [PMID 24510904]; RAB2A (IntAct/BioGRID/HPRD) [PMID 11739401, 16189514, 25416956, 32296183, 35271311]; RAB2B (IntAct/BioGRID) [PMID 25416956, 32296183]; RAB33B (BioGRID/HPRD) [PMID 11718716]; RAB39A (IntAct/BioGRID) [PMID 25416956, 32296183]; RAB39B (IntAct/BioGRID) [PMID 21516116, 25416956, 31515488]; RAB3B (BioGRID) [PMID 34079125]; RAB4A (BioGRID) [PMID 34079125]; RAB6A (BioGRID) [PMID 11718716]; RAB7A (BioGRID) [PMID 34432599]; RAB9A (BioGRID) [PMID 34079125].
GOLGA2 interacts with RAD18 (IntAct/BioGRID) [PMID 32296183]; RAF1 (BioGRID) [PMID 36244648]; RAI1 (BioGRID) [PMID 34079125]; RALGAPB (IntAct) [PMID 24814574]; RAMAC (IntAct/BioGRID) [PMID 32296183]; RANBP3 (BioGRID) [PMID 32296183]; RANBP3L (IntAct/BioGRID) [PMID 32296183]; RARA (BioGRID) [PMID 23402259]; RASSF8 (IntAct/BioGRID) [PMID 26186194, 28514442, 33961781]; RBCK1 (HPRD) [PMID 16189514]; RBL1 (BioGRID) [PMID 21988832]; RBM11 (BioGRID) [PMID 34079125]; RBM17 (IntAct/BioGRID) [PMID 21516116, 25416956, 31515488, 32296183]; RBM22 (IntAct/BioGRID) [PMID 32296183]; RBM25 (IntAct/BioGRID) [PMID 32296183]; RBM28 (IntAct/BioGRID) [PMID 29568061]; RBM39 (IntAct/BioGRID) [PMID 25416956]; RBM41 (IntAct/BioGRID) [PMID 25416956, 32296183]; RCL1 (IntAct/BioGRID) [PMID 32296183]; RCOR1 (IntAct/BioGRID) [PMID 29568061]; RCOR3 (IntAct/BioGRID) [PMID 25416956, 32296183]; RET (BioGRID) [PMID 27107012, 29568061]; RGS8 (IntAct/BioGRID) [PMID 25416956, 32296183]; RHNO1 (IntAct/BioGRID) [PMID 25416956]; RHOJ (IntAct/BioGRID) [PMID 32296183].
GOLGA2 interacts with RHPN1 (IntAct/BioGRID) [PMID 28514442, 32296183, 33961781]; RIBC1 (IntAct/BioGRID) [PMID 25416956]; RIN1 (IntAct/BioGRID) [PMID 32296183]; RITA1 (IntAct/BioGRID) [PMID 21516116, 25416956]; RNF135 (IntAct/BioGRID) [PMID 25416956, 32296183]; RNF169 (IntAct/BioGRID) [PMID 32296183]; RNF213 (IntAct/BioGRID) [PMID 25416956]; RNF214 (BioGRID) [PMID 25416956]; RNF43 (BioGRID) [PMID 34702444]; RNF6 (BioGRID) [PMID 26871637]; RRP12 (IntAct/BioGRID) [PMID 29568061]; RSPH14 (IntAct/BioGRID) [PMID 25416956, 32296183]; RSRC2 (IntAct/BioGRID) [PMID 25416956]; RTP5 (IntAct/BioGRID) [PMID 25416956]; RUSC2 (BIND/IntAct/BioGRID/HPRD) [PMID 15796781]; RXRB (IntAct/BioGRID) [PMID 26871637]; RYR2 (IntAct/BioGRID) [PMID 30021884]; S100A4 (BioGRID) [PMID 33961781]; SALL1 (BioGRID) [PMID 34079125]; SALL2 (BioGRID) [PMID 34079125]; SAMD4A (IntAct/BioGRID) [PMID 25416956]; SAP130 (IntAct/BioGRID) [PMID 29568061]; SAP30BP (IntAct/BioGRID) [PMID 25416956]; SAXO4 (IntAct/BioGRID) [PMID 32296183]; SCAF8 (IntAct/BioGRID) [PMID 25416956, 31515488].
GOLGA2 interacts with SCEL (IntAct/BioGRID) [PMID 21516116, 25416956]; SCFD1 (BioGRID) [PMID 34079125, 35271311]; SCNM1 (IntAct/BioGRID) [PMID 25416956, 27107012]; SEC16A (IntAct/BioGRID) [PMID 26496610, 29568061, 34079125]; SEC23IP (IntAct/BioGRID) [PMID 29568061, 34079125]; SEC24B (BioGRID) [PMID 34079125]; SECISBP2 (IntAct/BioGRID) [PMID 25416956]; SELENOV (IntAct/BioGRID) [PMID 25416956]; SERPINB13 (BioGRID) [PMID 33961781]; SFI1 (IntAct/BioGRID) [PMID 21516116]; SH2D4A (IntAct/BioGRID) [PMID 25416956, 32296183]; SH3GLB2 (IntAct/BioGRID) [PMID 27107012]; SH3RF2 (IntAct/BioGRID) [PMID 25416956, 31515488, 32296183]; SHC3 (IntAct/BioGRID) [PMID 25416956]; SHISA6 (IntAct/BioGRID) [PMID 32296183]; SIGMAR1 (HPRD) [PMID 16189514]; SIN3A (IntAct/BioGRID) [PMID 29568061]; SIN3B (IntAct/BioGRID) [PMID 29568061]; SINHCAF (IntAct/BioGRID) [PMID 29568061]; SLC25A1 (IntAct/BioGRID) [PMID 29568061]; SLC30A6 (BioGRID) [PMID 34079125]; SLU7 (IntAct/BioGRID) [PMID 25416956, 32296183]; SLX9 (IntAct/BioGRID) [PMID 25416956, 31515488]; SMARCB1 (IntAct/BioGRID) [PMID 27229929]; SMARCE1 (IntAct/BioGRID) [PMID 25416956, 32296183].
GOLGA2 interacts with SMC1A (IntAct/BioGRID) [PMID 29568061]; SMC3 (IntAct/BioGRID) [PMID 29568061]; SMCP (IntAct/BioGRID) [PMID 25416956]; SMG9 (IntAct/BioGRID) [PMID 32296183]; SNAP47 (IntAct/BioGRID) [PMID 25416956]; SNF8 (IntAct/BioGRID) [PMID 25416956]; SNRPB (IntAct/BioGRID) [PMID 25416956]; SNRPB2 (IntAct/BioGRID) [PMID 25416956]; SNRPC (IntAct/BioGRID) [PMID 25416956]; SNTA1 (BioGRID) [PMID 15123239]; SNW1 (IntAct/BioGRID) [PMID 25416956, 32296183]; SNX18 (IntAct/BioGRID) [PMID 32296183]; SORBS2 (IntAct/BioGRID) [PMID 32296183]; SPATA18 (IntAct/BioGRID) [PMID 32296183]; SPATA2 (IntAct/BioGRID) [PMID 25416956, 31515488]; SPATA22 (IntAct/BioGRID) [PMID 25416956]; SPG21 (IntAct/BioGRID) [PMID 32296183]; SPICE1 (IntAct/BioGRID) [PMID 28514442, 33961781]; SPRYD4 (BioGRID) [PMID 33961781]; SQSTM1 (BioGRID) [PMID 30581152]; SRSF2 (BioGRID) [PMID 25416956]; SSX2IP (BioGRID) [PMID 27107012]; STAC (IntAct/BioGRID) [PMID 32296183]; STAMBPL1 (IntAct/BioGRID) [PMID 25416956]; STAU1 (BioGRID) [PMID 23125841].
GOLGA2 interacts with STK24 (BioGRID) [PMID 34079125]; STK25 (IntAct/BioGRID/HPRD) [PMID 15037601, 23455922, 25416956, 26186194, 26871637, 27107012 and 5 more]; STK26 (IntAct/BioGRID/HPRD) [PMID 15037601, 25416956, 32296183, 32707033, 35271311]; STN1 (IntAct/BioGRID) [PMID 27107012]; STRIP1 (IntAct/BioGRID) [PMID 29568061, 34079125]; STRIP2 (BioGRID) [PMID 33961781, 34079125]; STRN (IntAct/BioGRID) [PMID 29568061, 34079125]; STRN3 (IntAct/BioGRID) [PMID 29568061, 34079125]; STRN4 (IntAct/BioGRID) [PMID 29568061, 34079125]; STX12 (IntAct/BioGRID) [PMID 26186194, 28514442, 33961781]; STX5 (BioGRID) [PMID 34079125]; STX6 (BioGRID) [PMID 34079125]; STX7 (IntAct/BioGRID) [PMID 26186194, 28514442, 33961781]; SUDS3 (IntAct/BioGRID) [PMID 32296183]; SUGP2 (IntAct/BioGRID) [PMID 32296183]; SUPT5H (IntAct/BioGRID) [PMID 27107012, 34079125]; SYNPO2L (IntAct/BioGRID) [PMID 32296183]; SYT17 (IntAct/BioGRID) [PMID 32296183]; SYT6 (IntAct/BioGRID) [PMID 25416956, 32296183]; TAB2 (IntAct) [PMID 32296183]; TBC1D22B (IntAct/BioGRID) [PMID 27107012, 32296183]; TBC1D30 (IntAct/BioGRID) [PMID 32296183]; TBL1XR1 (IntAct/BioGRID) [PMID 29568061]; TBP (BioGRID) [PMID 25416956, 32296183]; TCEA2 (IntAct/BioGRID) [PMID 25416956, 32296183].
GOLGA2 interacts with TCEANC (IntAct/BioGRID) [PMID 25416956, 32296183]; TCF19 (IntAct/BioGRID) [PMID 21516116, 25416956, 31515488, 32296183]; TCF20 (BioGRID) [PMID 34079125]; TCF7L2 (IntAct) [PMID 32296183]; TCL1A (IntAct/BioGRID) [PMID 25416956, 27107012, 32296183]; TDP2 (IntAct/BioGRID) [PMID 27107012]; TEAD4 (IntAct/BioGRID) [PMID 25416956, 26871637, 32296183]; TEPSIN (IntAct/BioGRID) [PMID 32296183]; TET1 (BioGRID) [PMID 34079125]; TEX15 (IntAct/BioGRID) [PMID 30021884]; TEX35 (IntAct/BioGRID) [PMID 26186194, 28514442, 33961781]; TEX9 (IntAct/BioGRID) [PMID 26871637]; TFAP4 (IntAct/BioGRID) [PMID 25416956, 32296183]; TFIP11 (IntAct/BioGRID) [PMID 27107012]; TGOLN2 (BioGRID) [PMID 35696571]; THAP3 (BioGRID) [PMID 33961781]; THAP7 (IntAct/BioGRID) [PMID 25416956, 31515488]; THYN1 (IntAct/BioGRID) [PMID 21516116]; TKFC (BioGRID) [PMID 33961781]; TLE1 (IntAct/BioGRID) [PMID 29568061]; TLE3 (IntAct/BioGRID) [PMID 29568061, 34079125]; TLE5 (IntAct/BioGRID) [PMID 25416956, 27107012, 32296183]; TMED2 (BioGRID/HPRD) [PMID 11703931, 11739402, 35271311]; TMED4 (BioGRID) [PMID 35271311]; TMED7 (BioGRID) [PMID 33961781, 35271311].
GOLGA2 interacts with TMED9 (BioGRID) [PMID 35271311]; TMEM132A (IntAct/BioGRID) [PMID 26496610]; TMEM74 (BioGRID) [PMID 33961781]; TMT1A (BioGRID) [PMID 34079125]; TPGS1 (IntAct/BioGRID) [PMID 29568061]; TPM1 (IntAct/BioGRID) [PMID 25416956, 25910212]; TPRX1 (IntAct/BioGRID) [PMID 32296183]; TPX2 (IntAct/BioGRID) [PMID 25416956, 31515488, 32296183]; TRAF1 (IntAct/BioGRID) [PMID 27107012]; TRAF3IP2 (IntAct/BioGRID) [PMID 21516116]; TRAF4 (IntAct/BioGRID) [PMID 27107012, 32296183]; TRAF5 (IntAct/BioGRID) [PMID 27107012]; TRAK1 (BioGRID) [PMID 33961781]; TRIM14 (IntAct/BioGRID) [PMID 32296183]; TRIM29 (IntAct/BioGRID) [PMID 16189514, 21516116, 25416956]; TRIM42 (IntAct/BioGRID) [PMID 25416956]; TRIM44 (IntAct/BioGRID) [PMID 28514442, 33961781]; TRIM67 (BioGRID) [PMID 36215168]; TRIP11 (IntAct/BioGRID) [PMID 29568061, 34079125]; TRIP4 (BioGRID) [PMID 27684187]; TSC1 (IntAct/BioGRID) [PMID 21653829]; TSC22D4 (BioGRID) [PMID 25416956]; TSGA10 (IntAct/BioGRID) [PMID 32296183]; TSGA10IP (IntAct/BioGRID) [PMID 32296183]; TSHR (BioGRID) [PMID 26186194].
GOLGA2 interacts with TSHZ2 (IntAct/BioGRID) [PMID 32296183]; TSHZ3 (IntAct/BioGRID) [PMID 32296183]; TSSC4 (IntAct/BioGRID) [PMID 25416956]; TSSK3 (IntAct/BioGRID) [PMID 21516116, 25416956, 32296183]; TTC23 (IntAct/BioGRID) [PMID 25416956, 32296183]; TTC9C (IntAct/BioGRID) [PMID 25416956]; TTPA (IntAct/BioGRID) [PMID 32296183]; TTR (IntAct) [PMID 17431395]; TUBB2B (BioGRID) [PMID 34079125]; TUBGCP4 (BioGRID) [PMID 16189514]; TXLNA (IntAct/BioGRID) [PMID 25416956]; TXLNB (IntAct/BioGRID) [PMID 32296183]; TXNL1 (BioGRID) [PMID 34079125]; UBE2H (IntAct/BioGRID) [PMID 27107012]; UBE2I (IntAct/BioGRID) [PMID 25416956, 29568061]; UBE2U (IntAct/BioGRID) [PMID 21516116, 25416956]; UBE3C (IntAct/BioGRID) [PMID 21516116, 25416956]; UBL4B (BioGRID) [PMID 33961781]; UBN1 (BioGRID) [PMID 34079125]; UBN2 (IntAct/BioGRID) [PMID 29568061, 34079125]; UBR4 (IntAct/BioGRID) [PMID 29568061, 34079125]; UBTFL1 (IntAct/BioGRID) [PMID 32296183]; UBXN6 (BioGRID) [PMID 33961781]; USO1 (IntAct/BioGRID/HPRD) [PMID 9478999, 9628863, 9753325, 10931861, 22792062, 29568061 and 2 more]; USP15 (IntAct/BioGRID) [PMID 28276505, 32296183].
GOLGA2 interacts with USP2 (IntAct/BioGRID) [PMID 25416956, 32296183]; UTP14C (IntAct/BioGRID) [PMID 25416956, 27107012, 32296183]; UTP23 (IntAct/BioGRID) [PMID 32296183]; VCP (BioGRID) [PMID 34079125]; VEZF1 (IntAct) [PMID 32296183]; VIRMA (BioGRID) [PMID 29507755]; VPS13B (BioGRID) [PMID 34079125]; VPS28 (IntAct/BioGRID) [PMID 25416956, 26871637]; VPS37B (BioGRID) [PMID 35271311]; VPS37C (IntAct/BioGRID) [PMID 25416956]; WASHC3 (IntAct/BioGRID) [PMID 25416956, 32296183]; WDR5 (IntAct/BioGRID) [PMID 29568061, 33022573]; WHAMMP3 (BioGRID) [PMID 33961781]; WHRN (IntAct/BioGRID) [PMID 32296183]; WT1 (IntAct/BioGRID) [PMID 27229929]; WWOX (IntAct/BioGRID) [PMID 29568061, 34079125]; XIAP (IntAct/BioGRID) [PMID 27107012]; XPO1 (BioGRID) [PMID 26673895]; YIPF3 (BioGRID) [PMID 21757827]; YJU2 (IntAct/BioGRID) [PMID 25416956, 27107012, 32296183]; YTHDC1 (BioGRID) [PMID 21988832]; ZBTB16 (IntAct/BioGRID) [PMID 25416956, 27107012, 32296183]; ZBTB21 (BioGRID) [PMID 34079125]; ZBTB33 (IntAct/BioGRID) [PMID 29568061]; ZBTB4 (IntAct/BioGRID) [PMID 32296183].
GOLGA2 interacts with ZBTB42 (IntAct/BioGRID) [PMID 32296183]; ZC2HC1C (IntAct/BioGRID) [PMID 32296183]; ZDHHC17 (IntAct/BioGRID) [PMID 24705354]; ZFC3H1 (IntAct/BioGRID) [PMID 25416956]; ZFHX3 (IntAct/BioGRID) [PMID 32296183]; ZFP2 (IntAct/BioGRID) [PMID 25416956]; ZFP30 (IntAct/BioGRID) [PMID 29568061]; ZFPL1 (BioGRID) [PMID 28447717, 34079125]; ZFYVE26 (IntAct/BioGRID) [PMID 25416956]; ZG16B (BioGRID) [PMID 21516116]; ZGPAT (IntAct/BioGRID) [PMID 25416956, 26871637, 27107012, 32296183]; ZMAT1 (BioGRID) [PMID 21516116]; ZMAT2 (IntAct/BioGRID) [PMID 25416956, 32296183]; ZNF124 (IntAct/BioGRID) [PMID 25416956]; ZNF250 (IntAct/BioGRID/HPRD) [PMID 16189514, 25416956, 27107012, 32296183]; ZNF280C (IntAct/BioGRID) [PMID 32296183]; ZNF3 (IntAct/BioGRID) [PMID 32296183]; ZNF318 (IntAct/BioGRID) [PMID 29568061, 34079125]; ZNF35 (IntAct/BioGRID) [PMID 32296183]; ZNF410 (IntAct/BioGRID) [PMID 25416956, 27107012]; ZNF414 (IntAct/BioGRID) [PMID 25416956, 31515488, 32296183]; ZNF417 (IntAct/BioGRID) [PMID 25416956, 32296183]; ZNF438 (IntAct/BioGRID) [PMID 32296183]; ZNF48 (IntAct/BioGRID) [PMID 32296183]; ZNF488 (IntAct/BioGRID) [PMID 25416956, 31515488].
GOLGA2 interacts with ZNF512B (IntAct/BioGRID) [PMID 32296183]; ZNF524 (IntAct/BioGRID) [PMID 32296183]; ZNF536 (BioGRID) [PMID 34079125]; ZNF572 (IntAct/BioGRID) [PMID 25416956]; ZNF581 (IntAct/BioGRID) [PMID 25416956]; ZNF587 (IntAct/BioGRID) [PMID 25416956]; ZNF594 (IntAct/BioGRID/HPRD) [PMID 16169070]; ZNF609 (IntAct/BioGRID) [PMID 29568061, 34079125]; ZNF648 (IntAct/BioGRID) [PMID 32296183]; ZNF658 (IntAct/BioGRID) [PMID 29568061]; ZNF688 (BioGRID) [PMID 26871637]; ZNF774 (IntAct/BioGRID) [PMID 25416956, 31515488, 32296183]; ZNF785 (BioGRID) [PMID 26871637]; ZNF835 (IntAct/BioGRID) [PMID 32296183]; ZRANB1 (BioGRID) [PMID 35944360]; ZYX (BioGRID) [PMID 34079125]; ZZZ3 (IntAct/BioGRID) [PMID 32296183].
GOLGA2 is in a complex with GORASP1 (IntAct/CORUM) [PMID 14681455, 16489344, 26363069, 29225785].